Organism: Homo sapiens
Source: Harmonizome dataset GAD Gene-Disease Associations
Set type: disease
Association: gene-disease associations curated from genetic association studies
Measurement: genetic association by data aggregation from genome-wide association and other genetic association studies

Genes (27):
- ABL1 (ABL proto-oncogene 1, non-receptor tyrosine kinase)
- AKT1 (AKT serine/threonine kinase 1)
- ASXL1 (ASXL transcriptional regulator 1)
- BCL2 (BCL2 apoptosis regulator)
- CEBPA (CCAAT enhancer binding protein alpha)
- CXXC5 (CXXC finger protein 5)
- CYP3A5 (cytochrome P450 family 3 subfamily A member 5)
- FES (FES proto-oncogene, tyrosine kinase)
- FLT3 (fms related receptor tyrosine kinase 3)
- GSTM1 (glutathione S-transferase mu 1)
- GSTP1 (glutathione S-transferase pi 1)
- GSTT1 (glutathione S-transferase theta 1)
- IFNAR1 (interferon alpha and beta receptor subunit 1)
- IFNAR2 (interferon alpha and beta receptor subunit 2)
- JAK1 (Janus kinase 1)
- JAK2 (Janus kinase 2)
- KIT (KIT proto-oncogene, receptor tyrosine kinase)
- KRAS (KRas proto-oncogene, GTPase)
- NPM1 (nucleophosmin 1)
- NRAS (NRAS proto-oncogene, GTPase)
- STAT1 (signal transducer and activator of transcription 1)
- STAT3 (signal transducer and activator of transcription 3)
- STAT5A (signal transducer and activator of transcription 5A)
- STAT5B (signal transducer and activator of transcription 5B)
- TAL1 (TAL bHLH transcription factor 1, erythroid differentiation factor)
- TYK2 (tyrosine kinase 2)
- WT1 (WT1 transcription factor)

Gene list: myeloid leukemia
A leukemia that is located_in myeloid tissue. (Human Disease Ontology, DOID_8692)
